Cell type: Multiciliated cell, Nose
Species: Homo sapiens
Database: CellMarker 2.0
Cell Ontology: CL:0005012
Papers: Human Nasal Epithelial Cells Sustain Persistent SARS-CoV-2 Infection In Vitro, despite Eliciting a Prolonged Antiviral Response. mBio 2022 (PMID 35038898)
Tissue: Nose
Condition: normal

Marker genes (2):
- DRC12 (dynein regulatory complex subunit 12 homolog): experiment (PMID 35038898)
- MLF1 (myeloid leukemia factor 1): experiment (PMID 35038898)
